Relations of Homo sapiens PSME3IP1 in curated interaction databases, through Pathway Commons

PSME3IP1 interacts with AMACR (BioGRID) [PMID 33961781]; ANKRD54 (BioGRID) [PMID 35271311]; ASCL4 (BioGRID) [PMID 33961781]; ATP13A2 (IntAct/BioGRID) [PMID 22645275]; AVPI1 (BioGRID) [PMID 33961781]; B4GALT2 (BioGRID) [PMID 33961781]; BCAR1 (BioGRID) [PMID 33001583]; BCL2L12 (BioGRID) [PMID 33961781]; BLM (IntAct/BioGRID) [PMID 26496610]; BRD4 (BioGRID) [PMID 32416067]; C9orf163 (BioGRID) [PMID 33961781]; CAMTA2 (IntAct/BioGRID) [PMID 26186194, 28514442, 33961781]; CCDC69 (BioGRID) [PMID 28514442, 33961781]; CDR2L (BioGRID) [PMID 33961781]; CLCN2 (IntAct/BioGRID) [PMID 26496610]; CLK3 (IntAct/BioGRID) [PMID 23602568, 28514442, 32707033, 33961781]; CPSF7 (BioGRID) [PMID 26186194]; CREB1 (IntAct/BioGRID) [PMID 25609649]; CSNK2A1 (BioGRID) [PMID 29934401]; CTSG (BioGRID) [PMID 33961781]; DUX3 (BioGRID) [PMID 33961781]; ELAVL1 (BioGRID) [PMID 19322201]; EWSR1 (BioGRID) [PMID 24999758]; FAM218A (BioGRID) [PMID 33961781]; FBXL19 (BioGRID) [PMID 33961781].
PSME3IP1 interacts with FBXO24 (BioGRID) [PMID 33961781]; FOXD4 (BioGRID) [PMID 33961781]; FOXD4L6 (BioGRID) [PMID 26186194, 33961781]; FOXS1 (BioGRID) [PMID 33961781]; FZD7 (IntAct/BioGRID) [PMID 28298427]; GDF5-AS1 (BioGRID) [PMID 33961781]; HSFX1 (IntAct/BioGRID) [PMID 25036637]; HSFX2 (IntAct/BioGRID) [PMID 25036637]; HSPA1A (BioGRID) [PMID 32687490]; HSPA1B (BioGRID) [PMID 32687490]; HSPA7 (BioGRID) [PMID 32687490]; HTRA2 (IntAct/BioGRID) [PMID 31617661]; HUS1B (IntAct/BioGRID) [PMID 28514442, 33961781]; IL17RE (IntAct/BioGRID) [PMID 28514442]; IMP3 (BioGRID) [PMID 33961781]; KIF3A (IntAct/BioGRID) [PMID 26496610]; KIFAP3 (IntAct/BioGRID) [PMID 26496610]; KRTAP13-3 (BioGRID) [PMID 33961781]; LMNA (BioGRID) [PMID 22412018]; LRRK2 (IntAct/BioGRID) [PMID 29513927]; LUC7L (BioGRID) [PMID 33961781]; MFHAS1 (IntAct/BioGRID) [PMID 29513927]; MOV10 (BioGRID) [PMID 22658674]; MRPS22 (BioGRID) [PMID 26344197]; MRPS34 (IntAct/BioGRID) [PMID 28514442, 33961781].
PSME3IP1 interacts with MTNR1B (IntAct/BioGRID) [PMID 26514267]; NAA40 (BioGRID) [PMID 33916271]; NDUFB5 (BioGRID) [PMID 33961781]; NUP50 (BioGRID) [PMID 34079125]; NXF1 (BioGRID) [PMID 22658674]; PISD (BioGRID) [PMID 33961781]; PML (BioGRID) [PMID 34795231]; PPM1E (IntAct/BioGRID) [PMID 28514442, 33961781]; PRKCD (IntAct/BioGRID) [PMID 26496610]; PRM2 (BioGRID) [PMID 33961781]; PSMA1 (BioGRID) [PMID 26186194, 26344197, 33961781, 35271311]; PSMA5 (BioGRID) [PMID 33961781]; PSMA6 (BioGRID) [PMID 35271311]; PSMB1 (BioGRID) [PMID 33961781, 35271311]; PSMB2 (BioGRID) [PMID 32723828]; PSMB3 (IntAct/BioGRID) [PMID 28514442, 33961781, 35271311]; PSMB4 (BioGRID) [PMID 35271311]; PSMB7 (BioGRID) [PMID 33961781, 35271311]; PSMB9 (IntAct/BioGRID) [PMID 26186194, 28514442, 33961781]; PSMD3 (BioGRID) [PMID 35271311]; PSMD4 (BioGRID) [PMID 35271311]; PSME3 (IntAct/BioGRID) [PMID 26186194, 26344197, 28514442, 29934401, 33961781, 35271311]; PSMG3 (BioGRID) [PMID 35271311]; PTRH1 (BioGRID) [PMID 33961781]; RAB40A (IntAct/BioGRID) [PMID 26186194, 28514442, 33961781].
PSME3IP1 interacts with RAB40AL (IntAct/BioGRID) [PMID 26186194, 28514442, 33961781]; RASL10B (IntAct/BioGRID) [PMID 28514442, 33961781]; RBM39 (BioGRID) [PMID 35271311]; RPL15 (IntAct/BioGRID) [PMID 28514442, 33961781]; RPP21 (BioGRID) [PMID 33961781]; RPP25 (BioGRID) [PMID 33961781]; RPS11 (BioGRID) [PMID 33961781]; RPS2P32 (BioGRID) [PMID 33961781]; RSRP1 (IntAct/BioGRID) [PMID 26186194, 28514442, 33961781]; SCNM1 (BioGRID) [PMID 26186194, 33961781]; SF3A3 (BioGRID) [PMID 35831314]; SIX2 (BioGRID) [PMID 33961781]; SLX4 (IntAct) [PMID 19596235]; SOD2 (IntAct) [PMID 20195357]; TBP (BioGRID) [PMID 35271311]; TERT (BioGRID) [PMID 33961781]; TIPARP (BioGRID) [PMID 35439318]; TP53TG5 (IntAct/BioGRID) [PMID 28514442, 33961781]; TRAF2 (IntAct/BioGRID) [PMID 25416956]; TRIM28 (BioGRID) [PMID 35271311]; TRMU (BioGRID) [PMID 33961781]; VRK3 (IntAct/BioGRID) [PMID 32707033]; YBX1 (BioGRID) [PMID 35271311]; YWHAH (IntAct/BioGRID) [PMID 26496610]; ZMAT5 (BioGRID) [PMID 33961781].
PSME3IP1 interacts with ZNF747 (BioGRID) [PMID 33961781]; ZNF785 (BioGRID) [PMID 33961781]; ZRANB1 (BioGRID) [PMID 35944360].